Disease: arthrogryposis multiplex congenita-4
Species: Rattus norvegicus
Database: Rat Genome Database disease ontology annotations
Description: An arthrogryposis multiplex congenita that has material basis in homozygous mutation in the SCYL2 gene on chromosome 12q23.
Identifier: DOID:0080980
Synonyms: AMC4; AMCNACC; neurogenic arthrogryposis multiplex congenita 4 with agenesis of the corpus callosum; neurogenic arthrogryposis multiplex congenita with agenesis of the corpus callosum; SCYL2-RELATED DISORDER; Zain syndrome
Parent terms: is a arthrogryposis multiplex congenita
Evidence codes: ISO sequence orthology

Genes annotated directly (2):
- Scyl2 (SCY1 like pseudokinase 2): ISO from OMIM; ISO from ClinVar PMID:25741868
- Slc45a2 (solute carrier family 45, member 2): ISO from OMIA PMID:24647637
